carboxylic acid transport (GO:0046942)
Drosophila melanogaster, FlyEnrichr library GO Biological Process 2018

Set type: genes annotated to a Gene Ontology biological process

Genes (12):
hrm, CG8389, frc, mnd, CG14196, slif, tadr, out, Sln, CG8028, CG8034, CG8051
